Organism: Saccharomyces cerevisiae S288C
Source: Alliance of Genome Resources disease annotations
Evidence codes: IEA electronic annotation; IMP mutant phenotype; ISS sequence or structural similarity

Associated genes (10):
- ENV9 (Env9p): implicated via orthology, IEA based on WWOX (Hsa)
- HNT2 (bis(5'-adenosyl)-triphosphatase): implicated via orthology, IEA based on FHIT (Hsa)
- LAP2 (bifunctional aminopeptidase/epoxide hydrolase): marker via orthology, IEA based on Lta4h (Rno)
- MET12 (methylenetetrahydrofolate reductase (NAD(P)H) MET12): implicated via orthology, IEA based on MTHFR (Hsa)
- MET13 (methylenetetrahydrofolate reductase (NAD(P)H) MET13): implicated via orthology, IEA based on MTHFR (Hsa)
- PHO23 (Pho23p): implicated via orthology, IEA based on ING1 (Hsa)
- YKU70 (ATP-dependent DNA helicase YKU70): marker via orthology, IEA based on XRCC6 (Hsa)
- YKU80 (ATP-dependent DNA helicase YKU80): marker via orthology, IEA based on XRCC5 (Hsa)
- YNG2 (histone acetyltransferase YNG2): implicated, IMP PMID:30804473; ISS based on ING3 (Hsa) PMID:30804473
- YNK1 (nucleoside diphosphate kinase): marker via orthology, IEA based on NME1 (Hsa)

Further genes annotated to more specific terms (74):
AAH1 ALD2 ALD3 ALD4 ALD5 ALD6 ARC15 ARC40 BUD2 CAC2 CAK1 CDC15 CDC73 CRM1 CTA1 CTT1 CYC1 CYC7 CYC8 DAP2 DBP2 ESBP6 EST2 FKH1 GCN5
GIS1 GTT2 HCM1 HTA1 HTA2 IDP1 IDP2 IDP3 JHD2 MCD1 MCH4 MGT1 MIH1 MLH1 MPH1 MRK1 MSH2 MUP1 NMA111 NPL3 OGG1 PDH1 PLC1 POL2 PRE3
PTP1 PTP3 RAD10 RAD26 RAD4 RAD52 RIM11 RPH1 SCH9 SET2 SET3 SET4 SPE1 STE13 SWT21 TDH1 TDH2 TDH3 TEL1 TEP1 TSA1 TSA2 TSC11 VMA5

Disease: squamous cell carcinoma
A carcinoma that derives from squamous epithelial cells.
Identifier: DOID:1749
Synonyms: epidermoid carcinoma; malignant squamous cell tumor; planocellular carcinoma; SCC; squamous carcinoma; squamous carcinomas
Parent terms: is a carcinoma; is a squamous cell neoplasm
Child terms with annotated genes: malignant mesothelioma (6); vulva squamous cell carcinoma (1); laryngeal squamous cell carcinoma (8); skin squamous cell carcinoma (1); bladder squamous cell carcinoma (1); esophagus squamous cell carcinoma (34); lung squamous cell carcinoma (18); head and neck squamous cell carcinoma (9); Aerodigestive Tract Squamous Cell Carcinoma (58)
